SUMO conjugating enzyme activity
Xenopus tropicalis, Gene Ontology annotations

Isoenergetic transfer of SUMO from one protein to another via the reaction X-SUMO + Y = Y-SUMO + X, where both the X-SUMO and Y-SUMO linkages are thioester bonds between the C-terminal amino acid of SUMO and a sulfhydryl side group of a cysteine residue.

Identifier: GO:0061656
Parent terms: is a SUMO transferase activity; is a ubiquitin-like protein conjugating enzyme activity
Aspect: molecular function
Evidence codes: IBA biological aspect of ancestor

Genes annotated directly (1):
- ube2i (ubiquitin conjugating enzyme E2 I): enables, IBA
